# BATF (basic leucine zipper ATF-like transcription factor)

Organism: Homo sapiens
Source: ChEA3 tissue library, ovary
Content: genes co-expressed with the factor in samples of this tissue

Co-expressed genes (300):
GATA3, CRH, IRX2-DT, TPSP2, DUSP13B, CYP4F22, FOXI1, PSMD6, EEF1A2, IRX2, RPSAP53, ATP5F1AP2, RPSAP66, PPIAP14, MAOB, VGF, RPSAP17, PRDX1P1, RP11-77O7.1, NME1-NME2, RPL10P15, LIN7A, AC073900.4, SULT2B1, RTN4RL1,
CTD-2086L14.1, RNFT1P3, EEF1GP1, IRX4, SLC25A5P6, SPMAP2, SPTSSA, RPL7AP58, RP11-64K12.1, RPL23AP48, RP11-514P8.7, RPL17P43, RPS17P13, PPM1D, EEF1B2P4, UBE2HP1, CIB3, RPSAP10, HEATR6, RPS17P2, CTD-2576F9.1, SPTSSB, IGHE, RPL36AP39, PPIAP31,
PPIAP23, CYCSP39, HSPB1P2, RPSAP39, RPL7AP25, RP11-371A22.1, RPSAP32, CLPSL2, RPS8P10, MRPL35P2, ATP5F1EP2, RPSAP19, G6PD, RPL12P41, TRIM37, SULF2, KRT18P28, AC004129.9, CDK7P1, RP11-283C24.2, RP11-983G14.3, NOC2LP1, RP11-646D13.1, RP11-745A24.2, RPSAP46,
KLF17P2, KRT18P25, NCOA3, RPL7AP4, RPL23AP96, RP11-621K7.1, PHB1P20, RPSAP29, BCAS2, RPL36AP45, SYT12, SMARCD2, AC007365.4, GDPD3, CTD-2192J16.15, HSPB1P1, AC104843.3, AC016708.2, TNFRSF18, TUBD1, RHOD, RPS24P8, RPL4P1, RP11-448N11.2, NTRK2,
RP11-184C23.1, KRT18P10, NHP2P2, RPSAP7, KRT18P35, NHERF1, RPL23AP37, CTC-550B14.1, N4BP3, RPSAP43, RPSAP76, EIF4A1P4, RPL13P, DBNDD1, AC073072.7, RPL12P10, ZG16B, RP11-324J13.1, AC018755.16, MSRB2, SPATA2L, KRT18P50, RP11-107F6.4, APRT, RPL7AP66,
RPS10P27, RPS15AP40, LRRC10B, RP11-941H19.1, BOLA1, RP11-133K1.1, GYG1P3, KRT32, ATP6AP1, RP11-227H15.7, NELFCD, ELF5, RPSAP8, RP11-170M17.2, RPSAP5, PLOD3, KB-1683C8.1, GALNS, RPSAP45, PISD, BTF3P8, UGT1A8, KRT18P68, RPL13P12, PRMT6,
RPL4P2, RPL7AP14, PFDN4, FAM178B, ARMC10P1, RP11-1085N6.1, RP11-459A10.1, KRT18P42, IRX5, RPL5P8, ANXA9, CEP15, AC005017.2, BLVRB, KRT18P39, RPSAP42, RP11-435F13.2, NMB, RPL23AP77, RAD51C, RP4-612B15.2, AC073465.3, RPL9P31, ST6GALNAC4, PHB1P11,
UQCRFS1P1, RP11-140L24.3, ZNRF1, RPSAP49, RPSAP27, HMGN2P13, RPL18P11, RPS2P48, RP5-1106E3.1, AP000620.1, RPSAP3, RP11-507E23.1, RPL12P26, RPL7AP6, GOLT1A, RHOV, TDRKH, KRT18P65, RPSAP47, TRBV20OR9-2, RP11-51F16.8, GALNT6, THOC7, HPDL, RP11-134F2.7,
MRPS36P1, RP11-630I5.1, RAB3A, PPDPF, AC019050.1, RPL7AP57, LMTK3, RP11-389O22.5, RPL7AP31, SP6, EEF1A1P36, RP11-5P22.1, RP11-462L8.2, DPP3, AL022237.3, RP11-183G22.1, ASCL2, INPP5J, RPS6KB1, RP11-242C24.2, KRT18P3, RPL10P14, RPL36AP10, ARHGDIG, BTF3P5,
CTD-2186M15.1, RPSAP40, RPL12P19, PHB1P3, ASS1P9, RP11-58K22.2, MRPL41, RP11-8J23.1, RPSAP14, TPT1P6, RPL23AP43, TMEM205, RP5-1118D24.2, RPS4XP20, RP11-6K23.1, RPS3AP41, KRT18P64, RP3-323B6.1, RPS23P9, EEF1GP2, GPR150, RPS2P52, MCCC2, RPSAP2, RPS15AP5,
RP11-815N9.2, RP11-438P9.2, RPL12P35, RPL13AP2, LAD1, RP11-399E6.2, RP11-64K7.1, CTD-2325A15.3, RP11-1O7.1, INAFM1, RPS2P55, NHP2, RPL36AP51, KRT8P40, HMBS, KRT8P20, CBX1P4, RP11-24H1.1, RPL37P23, ROM1, H2AJ, RP4-595K12.1, AC011753.6, C2CD4D, KRT8P7,
TACO1, KRT18P19, LLGL2, RP11-346C16.4, RPL12P34, AP1S1, RPS3AP47, EIF3CL, RP11-302I18.1, RPL21P112, RPL23AP46, METRN, RPL35P1, ALDH3B2, SKIC8, APPBP2, SYT3, SH3BGRL, KRT8P8, RP11-10G12.1, BTF3P2, KRT8P41, RPSAP15, RPL7AP11, RPS15AP1
